Organism: Macaca mulatta
Source: Gene Ontology annotations
Aspect: biological process
Evidence codes: IBA biological aspect of ancestor; IEA electronic annotation; ISS sequence or structural similarity

Genes annotated directly (3):
- MYD88 (MYD88 innate immune signal transduction adaptor): involved in, ISS; IEA
- NEK7 (NIMA related kinase 7): involved in, IBA; IEA
- USP50 (ubiquitin specific peptidase 50): involved in, IBA; IEA

Genes annotated directly: involved in, IEA (21):
- ADCY7 (adenylate cyclase 7)
- BRCC3 (BRCA1/BRCA2-containing complex subunit 3)
- BTK (Bruton tyrosine kinase)
- CASR (calcium sensing receptor)
- CD36 (CD36 molecule)
- DHX33 (DEAH-box helicase 33)
- KCNK6 (potassium two pore domain channel subfamily K member 6)
- LATS1 (large tumor suppressor kinase 1)
- LATS2 (large tumor suppressor kinase 2)
- LOC694289
- MAPK8 (mitogen-activated protein kinase 8)
- MARCHF5 (membrane associated ring-CH-type finger 5)
- MARK4 (microtubule affinity regulating kinase 4)
- MAVS (mitochondrial antiviral signaling protein)
- PRKD1 (protein kinase D1)
- PTPN22 (protein tyrosine phosphatase non-receptor type 22)
- TLR4 (toll like receptor 4)
- TLR6 (toll like receptor 6)
- TLR9 (toll like receptor 9)
- ZDHHC1 (zinc finger DHHC-type containing 1)
- ZDHHC5 (zinc finger DHHC-type palmitoyltransferase 5)

GO term: positive regulation of NLRP3 inflammasome complex assembly
Any process that activates or increases the frequency, rate or extent of NLRP3 inflammasome complex assembly.
Identifier: GO:1900227
Synonyms: activation of NALP3 inflammasome complex assembly; positive regulation of NALP3 inflammasome complex assembly; up regulation of NALP3 inflammasome complex assembly; up regulation of NLRP3 inflammasome complex assembly; up-regulation of NALP3 inflammasome complex assembly; up-regulation of NLRP3 inflammasome complex assembly
Parent terms: is a positive regulation of protein-containing complex assembly; is a regulation of NLRP3 inflammasome complex assembly; part of positive regulation of inflammasome-mediated signaling pathway
Regulates: positively regulates NLRP3 inflammasome complex assembly
